# methyl-CpG binding

Organism: Rattus norvegicus
Source: Gene Ontology annotations
Aspect: molecular function
Evidence codes: IBA biological aspect of ancestor; IDA direct assay; IEA electronic annotation; ISO sequence orthology; ISS sequence or structural similarity

Binding to a methylated cytosine/guanine dinucleotide.

Genes annotated directly (8):
- Mecp2 (methyl CpG binding protein 2): enables, IDA PMID:12473678; IBA; IEA; ISO
- Wdr77 (WD repeat domain 77): enables, ISS; IEA; ISO
- Prmt1 (protein arginine methyltransferase 1): enables, ISS; ISO
- Cxxc5 (CXXC finger protein 5): enables, ISS; IBA; ISO
- Cdx1 (caudal type homeo box 1): enables, ISS; ISO
- Chtop (chromatin target of PRMT1): enables, ISS; IBA; ISO
- Cxxc4 (CXXC finger protein 4): enables, ISS; IBA; ISO
- Cxxc5l1 (CXXC finger protein 5 like 1): enables, IBA; ISO

Genes annotated directly: enables, IEA; ISO (9):
Cdx2, Hoxb13, Lhx4, Lrwd1, Mbd1, Mbd2, Mbd3, Prmt5, Tet3

Genes annotated directly: enables, ISO (8):
Dnmt1, Erh, Tet1, Uhrf1, Zbtb21, Zbtb33, Zbtb38, Zbtb4

Identifier: GO:0008327
Parent terms: is a nucleotide binding; is a sequence-specific DNA binding
